PMC4666791 F1
Homo sapiens, Enrichr library PFOCR Pathways 2023

Study: PMC4666791
Set type: genes read from a pathway figure of a published paper
Resource: https://pfocr.wikipathways.org/

Genes (21):
- FOS (Fos proto-oncogene, AP-1 transcription factor subunit)
- IFNAR1 (interferon alpha and beta receptor subunit 1)
- IFNAR2 (interferon alpha and beta receptor subunit 2)
- IL6 (interleukin 6)
- IRAK4 (interleukin 1 receptor associated kinase 4)
- IRF3 (interferon regulatory factor 3)
- IRF7 (interferon regulatory factor 7)
- IRF9 (interferon regulatory factor 9)
- JUN (Jun proto-oncogene, AP-1 transcription factor subunit)
- MAL (mal, T cell differentiation protein (MAL blood group))
- MKKS (MKKS centrosomal shuttling protein)
- MYD88 (MYD88 innate immune signal transduction adaptor)
- STAT1 (signal transducer and activator of transcription 1)
- STAT2 (signal transducer and activator of transcription 2)
- STAT3 (signal transducer and activator of transcription 3)
- TLR3 (toll like receptor 3)
- TLR7 (toll like receptor 7)
- TLR9 (toll like receptor 9)
- TRAF3 (TNF receptor associated factor 3)
- TRAF6 (TNF receptor associated factor 6)
- TYK2 (tyrosine kinase 2)
